Organism: Homo sapiens
Source: Harmonizome dataset GeneRIF Biological Term Annotations
Set type: biological term
Association: gene-biological term associations from literature-supported statements describing functions of genes
Measurement: association by literature curation

Genes (15):
TP53, POP5, ABCC2, ABCC1, HSPB1, STING1, MVP, ABCB1, RUNX3, HSPA1A, ABCB11, CFTR, TOP2A, MARCKS, GSTP1

Set: mrp
